GO term: telomeric loop disassembly
Species: Sus scrofa
Database: Gene Ontology annotations
Description: The telomere maintenance process in which telomeric loops are disassembled to permit efficient telomere replication.
Identifier: GO:0090657
Synonyms: T loop disassembly; t-loop disassembly
Parent terms: is a telomere maintenance
Child terms with annotated genes: telomeric D-loop disassembly (7)
Aspect: biological process
Evidence codes: IBA biological aspect of ancestor; IEA electronic annotation

Genes annotated directly (1):
- RTEL1 (regulator of telomere elongation helicase 1): involved in, IBA; IEA

Further genes annotated to more specific terms (7):
- BLM (BLM RecQ like helicase)
- POT1 (protection of telomeres 1)
- RECQL4 (RecQ like helicase 4)
- SLX4 (SLX4 structure-specific endonuclease subunit)
- TERF1 (telomeric repeat binding factor 1)
- TERF2 (telomeric repeat binding factor 2)
- WRN (WRN RecQ like helicase)
